acetylcholine metabolic process
Rattus norvegicus, Gene Ontology annotations

The chemical reactions and pathways involving acetylcholine, the acetic acid ester of the organic base choline. Acetylcholine is a major neurotransmitter and neuromodulator both in the central and peripheral nervous systems. It also acts as a paracrine signal in various non-neural tissues.

Identifier: GO:0008291
Synonyms: acetylcholine metabolism
Parent terms: is a metabolic process
Child terms with annotated genes: acetylcholine catabolic process (2); acetylcholine biosynthetic process (3)
Aspect: biological process
Evidence codes: IMP mutant phenotype

Genes annotated directly (1):
- Ache (acetylcholinesterase): involved in, IMP PMID:16628397

Further genes annotated to more specific terms (4):
Slc44a4, Chat, Slc5a7, Bche
